Relations of Homo sapiens NAT1 in curated interaction databases, through Pathway Commons

NAT1 interacts with APEX1 (BioGRID) [PMID 28986522]; FTO (BioGRID) [PMID 33961781]; ICAM1 (IntAct/BioGRID) [PMID 26186194, 28514442, 33961781]; LRRK2 (IntAct) [PMID 24725412]; MRRF (BioGRID) [PMID 33961781]; NAA10 (HPRD) [PMID 12888564]; NR2C2 (BioGRID) [PMID 30463901]; SBDS (BioGRID) [PMID 33961781]; SNTA1 (BioGRID) [PMID 15123239].